Relations of Homo sapiens PRKACB in MSigDB transcription factor motif sets, through Pathway Commons

PRKACB has its expression controlled by CDC5L; E4F1; ELK1; ETS1; ETS2; ETV4; ETV7; FOXJ1; GABPA; GABPB1; GABPB2; HNF4A; KAT2B; POU3F1; SP1; STAT1; TEF; TFDP1; ZEB1.